Organism: Homo sapiens
Source: MSigDB 2026.2.Hs, GO biological process

Members (285):
AADAC, ABCA1, ABCA2, ABCA5, ABCB11, ABCD3, ABCG1, ABCG4, ACAA1, ACAA2, ACADL, ACADVL, ACLY, ACOT8, ACOX2, ADM, AGT, AGTR1, AKR1B1, AKR1B15, AKR1C1, AKR1C2, AKR1C3, AKR1C4, AKR1C8,
AKR1D1, AMACR, ANGPTL3, APOA1, APOA4, APOA5, APOB, APOE, APOF, APOL2, AQP8, ARV1, ASAH1, BAAT, BGLAP, BMP2, BMP5, BMP6, CACNA1H, CBR1, CES1, CETP, CGA, CH25H, CHLSN,
CHST10, CLCN2, CLN6, CLN8, CREB1, CUBN, CYP11A1, CYP11B1, CYP11B2, CYP17A1, CYP19A1, CYP1A1, CYP1A2, CYP1B1, CYP21A2, CYP24A1, CYP27A1, CYP27B1, CYP2A6, CYP2B6, CYP2C19, CYP2C8, CYP2C9, CYP2D6, CYP2E1,
CYP2R1, CYP2U1, CYP39A1, CYP3A4, CYP3A43, CYP3A5, CYP3A7, CYP46A1, CYP4V2, CYP51A1, CYP7A1, CYP7B1, CYP8B1, DAB2, DGAT2, DGKQ, DHCR24, DHCR7, DHRS11, DHRS2, DHRS4, DHRS9, DKK3, DKKL1, EBP,
EBPL, EDNRB, EGR1, EPHX2, ERLIN1, ERLIN2, FANCD2OS, FAXDC2, FDFT1, FDPS, FDX1, FDXR, FGF1, FGF19, FGF23, FGFR4, FMO5, FSHB, G6PD, GAL, GBA1, GBA2, GC, GFI1, GGCX,
GNAI1, GNB3, GPR146, GPRC6A, H6PD, HDLBP, HMGCR, HMGCS1, HSD11B1, HSD11B2, HSD17B1, HSD17B10, HSD17B11, HSD17B12, HSD17B2, HSD17B3, HSD17B4, HSD17B6, HSD17B7, HSD17B8, HSD3B1, HSD3B2, HSD3B7, IDI1, IFNG,
IGFBP7, IL4, INSIG1, INSIG2, KPNB1, LBR, LCAT, LDLR, LDLRAP1, LGMN, LHB, LIPA, LIPE, LPCAT3, LRP2, LSS, MAPK1, MARCHF6, MBTPS1, MBTPS2, MC2R, MED1, MIR182, MIR185, MIR27A,
MIR27B, MIR30C1, MIR33A, MIR342, MIR548P, MIR96, MIR98, MSMO1, MVD, MVK, NFKB1, NPC1, NPC1L1, NR0B1, NR0B2, NR1D1, NR1H4, NR1I2, NR5A1, NR5A2, NSDHL, OSBP, OSBPL1A, OSBPL2, OSBPL3,
OSBPL5, OSBPL6, OSBPL7, OSBPL9, PAQR3, PIAS4, PIP4P1, PLPP6, PMVK, POMC, POR, PPARD, PRKAA1, PRKACA, PRKAG2, PRLR, PROX1, QKI, RDH16, RDH5, RDH8, REST, RORA, RORC, SC5D,
SCAP, SCARF1, SCP2, SDR42E1, SDR42E2, SEC14L2, SERPINA6, SHH, SIRT1, SLC22A24, SLC27A2, SLC27A5, SNAI1, SNAI2, SNX17, SOAT1, SOAT2, SPP1, SQLE, SRD5A1, SRD5A2, SRD5A3, SREBF1, SREBF2, STAR,
STARD3, STARD4, STS, STUB1, SULT1A1, SULT1C3, SULT1E1, SULT2A1, SULT2B1, TM7SF2, TNF, TSKU, TSPO, TTC39B, UGT1A1, UGT1A10, UGT1A3, UGT1A4, UGT1A5, UGT1A6, UGT1A7, UGT1A8, UGT1A9, UGT2A1, UGT2A2,
UGT2A3, UGT2B11, UGT2B15, UGT2B17, UGT2B28, UGT2B4, UGT2B7, VDR, WNT4, YWHAH

Gene list: GOBP_STEROID_METABOLIC_PROCESS
steroid metabolic process
Exact source: GO:0008202
